# Scott syndrome

Organism: Homo sapiens
Source: Alliance of Genome Resources disease annotations
Evidence codes: IAGP association of genotype and phenotype

A blood coagulation disease characterized by autosomal recessive inheritance of hemorrhagic episodes due to impaired platelet coagulant activity that has material basis in homozygous mutation in the TMEM16F gene on chromosome 12q12.

Associated genes (1):
- ANO6 (anoctamin 6): implicated, IAGP

Identifier: DOID:0111052
Synonyms: ANO6-RELATED CONDITION; BDPLT7; bleeding abnormality due to deficiency of platelet biding of factor X; familial prothrombin consumption inhibitor; familial prothrombin conversion defect; platelet-type bleeding disorder 7
Parent terms: is a syndrome; is a Inherited Blood Coagulation Disease
